GWASdb SNP-Phenotype Associations
Organism: Homo sapiens
Source: Harmonizome
SNP-phenotype association p-values curated from published GWAS

CERS2, SS18, LDB2 (retinal detachment; OMIM mapping confirmed by DO. [SN]. (Human Disease Ontology, DOID_5327))
DGKK (displacement of the external urethral meatus; A displacement of the external urethral orifice from its normal position (in males normally placed at the tip of glans penis, in females normally placed about 2.5 cm behind the glans clitoridis and immediately in front of that of the vagina). (Human Phenotype Ontology, HP_0100627))
NCK2, NFASC, TNFSF13, CSMD1, CHN2, LINC00547 (iga deficiency; A B cell deficiency that is an autosomal recessive disorder caused by mutation in the IgA (CD79 alpha) antigen receptor. (Human Disease Ontology, DOID_0060025))
ADK, CACNA1S, HMGA2, RAD51B (advanced eruption of teeth; Premature tooth eruption, which can be defined as tooth eruption more than 2 SD earlier than the mean eruption age. (Human Phenotype Ontology, HP_0006288))
SELENBP1, EPHA6, ANK2 (increased serum iron)
CT83, SLC26A9 (mechanical ileus)
RASIP1, SRSF2, MIR9-2HG, ATXN2, FLT1, MFSD11 (abnormality of the retinal vasculature; An arterial or venous retinal vascular anomaly. (Human Phenotype Ontology, HP_0008046))
DNAJC10 (involuntary movements; Involuntary contractions of muscle leading to involuntary movements of extremities, neck, trunk, or face. (Human Phenotype Ontology, HP_0004305))
LEPR, LEPROT, ASIC2, CTNNA3, DGKB, TNS4 (abnormality of circulating leptin level; An abnormal concentration of leptin in the blood. (Human Phenotype Ontology, HP_0004361))
UGT1A10 (multiple mitochondrial dna deletions; The presence of multiple deletions of mitochondrial DNA (mtDNA). (Human Phenotype Ontology, HP_0003689))
MLLT10 (meningioma; A central nervous system cancer that are manifested in the central nervous system and arise from the arachnoid cap cells of the arachnoid villi in the meninges. (Human Disease Ontology, DOID_3565))
WDR41, GMDS (aplasia/hypoplasia of the cerebrum)
FUT2, MS4A3, FFAR4, FUT6, CLYBL (abnormality of the vitamin b12 metabolism)
SAMD12, ADAMTS9-AS2, MSRA, ADRA1A (abnormality of liposaccharide metabolism; An abnormality of liposaccharide metabolism. (Human Phenotype Ontology, HP_0010968))
EPHB2, TGFBR3, BMP6 (testicular dysgenesis)
FUT2, MS4A3, FFAR4, FUT6, CLYBL (abnormality of vitamin b metabolism)
SLC1A2 (tremor; An unintentional, oscillating to-and-fro muscle movement. (Human Phenotype Ontology, HP_0001337))
CYP2C8 (abnormality of the femoral head; An abnormality of the femoral head. (Human Phenotype Ontology, HP_0003368))
MLLT10 (benign neoplasm of the central nervous system)
SELENBP1, EPHA6, ANK2, CP (abnormality of copper homeostasis; An abnormal concentration of copper. (Human Phenotype Ontology, HP_0010836))
GALM (abnormality of aromatic amino acid family metabolism; An abnormality of a aromatic amino acid family metabolic process. (Human Phenotype Ontology, HP_0004338))
KIF16B, SLC12A2, FGF12, CDKAL1 (carcinoid; A tumor formed from the endocrine (argentaffin) cells of the mucosal lining of a variety of organs including the stomach and intestine. These cells are from neuroectodermal origin. (Human Phenotype Ontology, HP_0100570))
CAMK2B, DNAH10, NACA2, LOC100507175, PHF2 (hip osteoarthritis)
MORC4, CLDN2 (abnormality of pancreas physiology; An anomaly of the function of the pancreas. (Human Phenotype Ontology, HP_0012091))
HLA-DQB1, ITFG1, DLG2, HNF1B, FILIP1L (predominantly lower limb lymphedema; Localized fluid retention and tissue swelling caused by a compromised lymphatic system, affecting mainly the legs. (Human Phenotype Ontology, HP_0003550))
AGTR2, AHRR, IFRD1, SLC8A3 (cystic lung disease)
PVT1, LOC100132891, ZMIZ1, BID, TMPO (stage 5 chronic kidney disease)
PPCDC, CA1, FNTB (abnormality of zinc homeostasis; An abnormality of zinc ion homeostasis. (Human Phenotype Ontology, HP_0008277))
GABRG3, OCA2, HERC2 (heterochromia iridis; Heterochromia iridis is a difference in the color of the iris in the two eyes. (Human Phenotype Ontology, HP_0001100))
AGTR2, AHRR, IFRD1, SLC8A3 (fibrocystic lung disease)
